Set: phospholipid translocation
Species: Homo sapiens
Database: Harmonizome dataset GO Biological Process Annotations 2025
Description: The movement of a phospholipid molecule from one leaflet of a membrane bilayer to the opposite leaflet. (Gene Ontology, GO_0045332)
Link: http://amigo.geneontology.org/amigo/term/GO:0045332
Set type: biological process
Association: gene-biological process associations from curated gene annotations
Measurement: association by literature curation

Genes (36):
ABCA1, ABCA4, ABCA7, ABCB1, ABCB4, ABCC1, ANO6, ATP10A, ATP10B, ATP10D, ATP11A, ATP11B, ATP11C, ATP8A1, ATP8A2, ATP8B1, ATP8B2, ATP8B3, ATP8B4, ATP9A, ATP9B, CDC50A, CDC50B, MFSD2A, P2RX7,
PLSCR1, PLSCR2, PLSCR3, PLSCR4, PLSCR5, SERINC2, SERINC3, SERINC5, SLC66A2, TRIAP1, VDAC2
